GO term: protein localization to kinetochore involved in kinetochore assembly
Species: Drosophila melanogaster
Database: Gene Ontology annotations
Description: Any protein localization to kinetochore that is involved in kinetochore assembly.
Identifier: GO:1903394
Synonyms: protein localisation to kinetochore involved in kinetochore assembly
Parent terms: is a protein localization to kinetochore; part of kinetochore assembly
Aspect: biological process
Evidence codes: IBA biological aspect of ancestor

Genes annotated directly (1):
- rod (rough deal): involved in, IBA
